# familial hyperinsulinemic hypoglycemia 3

Organism: Xenopus laevis
Source: Alliance of Genome Resources disease annotations
Evidence codes: IEA electronic annotation

A hyperinsulinemic hypoglycemia characterized by autosomal dominant inheritance of a reduced threshold for insulin release and hypoglycemia induced by fasting or protein rich meals that has material basis in activating mutations in the GCK gene on chromosome 7p13.

Associated genes (2):
- gck.L (glucokinase (hexokinase 4) L homeolog): implicated via orthology, IEA based on GCK (Hsa)
- gck.S (glucokinase (hexokinase 4) S homeolog): implicated via orthology, IEA based on GCK (Hsa)

Identifier: DOID:0070216
Synonyms: HHF3; hyperinsulinemic hypoglycemia due to glucokinase deficiency; hyperinsulinism due to glucokinase deficiency
Parent terms: is a autosomal dominant disease; is a hyperinsulinemic hypoglycemia
